Transcription factor: ZNF20 (zinc finger protein 20)
Species: Homo sapiens
Database: ChEA3 tissue library, brain
Content: genes co-expressed with the factor in samples of this tissue

Co-expressed genes (300):
CT47A10, CT47A2, CT47A3, CT47A4, CT47A5, CT47A8, CT47A9, RP11-552E4.4, KRTAP9-10P, CTD-2526L21.2, ZYXP1, RP5-1021I20.7, RP11-163I18.2, RP11-147B8.3, RP11-651H2.1, IGLJ4, IGHV1-14, GU182360.3, B4GALNT2P1, RP11-1437A8.2, TSPY16P, KRT18P53, IGHD2OR15-2A, IGHD2OR15-2B, IGLV3-30,
AC005042.1, AC006499.9, AC008622.1, AC010518.2, AC011380.1, AC012363.1, AC016734.1, AC022210.1, AC026449.1, AC055866.1, AC063956.1, AC063956.2, AC069499.1, AC073130.2, AC098784.1, AC104581.1, AC105009.1, AL135842.1, AL138751.1, AL158839.1, AL162426.1, AL356135.1, AP001888.1, CH17-184J24.5, CR759815.1,
CR847794.1, CT476828.15, CT476828.7, CT476828.8, GU182339.12, GU182339.6, GU182343.5, GU182347.12, GU182352.6, GU182354.3, GU182354.5, GU182358.3, IGHD1-1, IGHD1-14, IGHD1-20, IGHD1-26, IGHD1-7, IGHD1OR15-1A, IGHD1OR15-1B, IGHD2-15, IGHD2-2, IGHD2-21, IGHD2-8, IGHD3-16, IGHD3-22,
IGHD3-3, IGHD3-9, IGHD4-11, IGHD4-17, IGHD4-23, IGHD4-4, IGHD4OR15-4A, IGHD4OR15-4B, IGHD5-12, IGHD5-18, IGHD5-24, IGHD5-5, IGHD5OR15-5A, IGHD5OR15-5B, IGHD6-13, IGHD6-19, IGHD6-25, IGHD6-6, IGHD7-27, IGHVIII-22-2, MICG, NMTRS-TGA3-1, RP1-66C13.2, RP11-145M9.2, RP11-157B13.10,
RP11-324E6.8, RP11-467N20.8, RP4-655C5.7, RP6-166C19.18, RP6-166C19.23, TEX28P1, TEX28P2, TRBD1, TRDD1, TRDD2, TRDD3, USP9YP24, VN1R105P, WI2-1043J20.1, XXBAC-BCX105G6.11, ZNF736P12Y, GU182353.5, GU182355.5, IGHJ1P, RP11-395E19.5, ELOCP12, ELOCP6, AC078974.2, IGKV2-36, CH17-184J24.3,
CH17-184J24.4, CH17-220P3.1, CH17-220P3.2, CH17-220P3.3, IGKV2-4, TSPY21P, RP11-564H18.1, RP11-586K12.7, AL049872.1, AC018902.1, ELOCP35, CTD-3216D2.4, TRIM60P10Y, TSPY18P, TSPY19P, IGHVII-67-1, AC007322.5, REXO1L9P, RP11-453N3.7, IGHV3-65, GU182357.5, RP11-434J24.3, RP11-373F14.1, TRBJ2-1, CDY2B,
MTND1P1, RP11-56L13.6, RP11-468N14.3, RP11-539E17.3, RP11-443C10.3, PLCE1P1, RP11-429G17.2, DASS-397D15.5, RP1-81D8.6, IGHVII-65-1, GS1-388B5.8, CH17-60O17.6, RP11-417P24.1, RP11-390C19.1, IGHV3-54, SPRR2C, RP11-468N14.4, RPL37P21, HSFY7P, HSFY8P, IGHVIII-26-1, AC009121.1, GU182338.2, RP1-43O17.2, RP11-313I2.8,
RP11-467N20.6, IGKV2D-36, IGHVII-15-1, LL22NC03-102D1.16, RP11-790L1.3, RP6-166C19.17, RP6-166C19.20, IGHVIII-67-3, IGHV3-50, AB019438.66, IGKV3-31, IGHVIII-76-1, RP13-34L8.8, RPL7AP13, AC010518.3, RP11-27G13.5, RP5-1004I9.2, RP11-413N13.1, LCE3B, IGKV1OR2-11, IGKV1OR2-9, AC007967.2, ELOCP13, RP5-1193P9.2, MTND2P3,
RP11-726G23.6, RAB9AP1, RAB9AP3, IGHVIII-5-2, RP11-485B17.3, IGHJ2P, RP11-736K12.1, RP11-373D7.1, ZNF736P4Y, DUX4L1, DUX4L2, DUX4L3, DUX4L5, DUX4L6, RP1-197J16.2, REXO1L4P, GS1-466O4.2, CT47A6, TSPY25P, KRTAP9-11P, PGBD4P6, IGLV3-17, RFPL4AP7, RP11-373F14.2, RP11-467N20.11,
RP11-700E23.3, IGKV3D-31, RP13-77O11.12, MTND3P20, IGHV1-68, RP1-300I2.3, AC010655.1, IGHV1OR16-2, RP1-249C1.1, IGHV1-12, RP4-655L22.5, AC006445.1, MTCYBP8, AC015818.6, MTND4LP31, AC005794.1, RP11-432M8.4, IGKV3-25, AC006335.10, RP11-73B2.3, CTD-2358C21.2, RP11-468N14.8, RP11-408E5.8, CDY8P, RP11-378N18.1,
RP11-100N3.2, IGHVIII-67-2, RP11-726G23.3, IGKV1D-32, RP11-32B5.4, HSFY6P, AC010141.6, CST2P1, RP11-483E23.5, USP9YP33, CT476828.1, CT476828.10, CT476828.12, CT476828.13, CT476828.14, CT476828.16, CT476828.17, CT476828.18, CT476828.19, CT476828.2, CT476828.23, CT476828.24, CT476828.25, CT476828.3, CT476828.4,
CT476828.6, CT476828.9, RP1-197O17.3, MTND3P24, RP11-428G5.4, RP11-370P15.1, RP11-510N19.3, AF196972.10, BNIP3P2, ZNF736P2Y, RP3-433G13.1, AC003958.6, RP13-324D24.1, RP11-677O4.5, RP11-473E1.1, IGHD3OR15-3A, IGHD3OR15-3B, RP11-552J9.13, RP11-448N11.3, RP5-964H19.4, IGLV3-26, SNRPGP7, HPRT1P3, RP11-366N18.5, RP11-31A23.1
